Set: PMC3255547-supp 007401 DMM007401TableS6.xls-EWS-FLI1 signatures-Table S6 Overlap Of Differentially Expressed Genes In Tg HSP EWS-FLI1 Embryos And Human EWS-FLI1 Signature From Smith Et Al 2006 FLI1
Species: Homo sapiens
Database: Enrichr library Rummagene transcription factors
Study: PMC3255547
Set type: gene sets mined from supplementary tables of open-access papers
Resource: https://rummagene.com/

Genes (334):
AACS, AANAT, ACACA, ACER2, ADGRA3, ADGRG4, ADGRL1, AGPAT3, AKAP6, ALAS1, ALDH18A1, ALG13, ANXA4, APBA3, ARF4, ARHGDIB, ARHGEF17, ARHGEF4, ARHGEF9, ARL11, ARL4A, ATP2B2, ATP2B4, ATP5ME, ATPAF2,
B3GNT3, BACE1, BIRC6, BTK, BZW2, CA2, CA4, CACNG2, CALR, CAPN5, CASP8, CBFA2T2, CBLB, CBR1, CCDC83, CDC27, CDC34, CDH1, CDH17, CHCHD3, CISD1, CKB, CLDN11, CLU, CNFN,
COL14A1, COL15A1, COL1A2, COL4A1, COL9A2, COX4I2, CPA2, CPM, CREB3L2, CRELD1, CRTAC1, CTNNA2, DCHS1, DCTN2, DCUN1D2, DENND2B, DHDH, DHX32, DIP2C, DMBT1, DMRT1, DMTN, DMXL2, DNAJC19, DSPP,
DST, DTYMK, DUSP5, EAPP, ECI1, EGR2, EHD1, EIF2AK2, ELAVL2, EML2, EPAS1, EPB41L3, EPO, ESM1, ETV6, F2R, FGD5, FHIT, FHL3, FLI1, FLT4, FOS, FOXA2, FOXO3, FTSJ1,
FUT8, FYN, FZD2, GABPA, GADD45A, GAPDH, GAPDHS, GLMN, GNA13, GNMT, GNPDA1, GPX1, GRIN1, GRN, GSTCD, GSTP1, GTF3A, GTPBP1, GUCY1B1, GYG1, H1-0, H2AX, HABP4, HDAC6, HHATL,
HLX, HNRNPA0, HOMER3, HOXC11, HPD, HSP90AA1, HSP90AA4P, HSP90AB1, HSP90AB3P, HSP90B1, HSP90B2P, HSPB8, IER2, IGDCC3, INA, INTS7, IRX1, IRX3, ITGA5, ITPKB, ITPR3, ITPRID2, JAG1, JAK1, KALRN,
KCNJ5, KCTD12, KDR, KLF3, KLHL25, KRT15, KRT18, KSR2, LAD1, LDLR, LMO2, LNPK, LRATD2, LRRC15, LRRTM1, M6PR, MAOB, MASP2, MDK, MED9, MEF2C, MMD, MMP13, MMP14, MPV17,
MSRB1, MT-ND5, MTMR4, MX1, MX2, MYL6B, MYOZ1, NCK2, NDEL1, NEUROD1, NEUROG1, NME1-NME2, NME2, NME2P1, NME4, NOG, NPNT, NRBF2, NRP1, NRROS, NUDT4, OTOF, OTOP1, PARP12, PBX3,
PCDH10, PCDH20, PCDH9, PCDHAC2, PCDHGB8P, PCDHGC5, PCMT1, PDCD6, PDE3B, PDE6H, PDGFRA, PDP1, PDX1, PEG10, PEPD, PFN4, PHF12, PIK3CG, PKP3, PLCG1, PLEKHH1, PLK2, PLS1, PLXND1, PMEL,
PON2, PPARA, PPP1R13B, PPP2R2C, PRDX3, PRICKLE1, PRKAG2, PRSS21, PXN, PYCARD, PYGL, QDPR, RAB13, RAB20, RAB3C, RAB40C, RBM25, RDH16, RHOB, RIDA, RIOK1, RLBP1, ROBO1, RPAIN, RPRD1B,
S100A1, S100B, SACS, SAT1, SEBOX, SEC31A, SELENOT, SERPINE2, SF3B5, SFSWAP, SGK1, SIK1, SLC15A4, SLC25A22, SLC25A37, SLC25A43, SLC2A14, SLC2A3, SLC35E1, SLC40A1, SLC7A1, SMAD4, SMARCA2, SMARCAL1, SNX27,
SOD2, SOX11, SPATA4, SPTAN1, SRP68, STARD13, STK38L, STRBP, SULT4A1, SUPT3H, SVIL, SYCP3, SYNE1, SYT9, TAFA2, TAGLN3, TARDBP, TBR1, TBX1, TCN2, TFAP2B, TFDP2, TGFBR2, THEMIS, TIE1,
TLX2, TMEM135, TMEM229B, TMEM38B, TMEM41B, TOP1, TPH1, TPH2, TPM4, TRAPPC8, TRIM21, TRIM25, TRIM29, TRIM55, TRMT9B, TTN, TUBA1A, TUSC2, UNC13D, UQCRC2, VDAC1, WDR1, WDR41, WEE2, WNT2,
WNT8B, YIF1B, ZDHHC24, ZFAND2B, ZFAND6, ZFP36L2, ZNF451, ZP2, ZP3
